KMS-11
Homo sapiens, Enrichr library DepMap WG CRISPR Screens Broad CellLines 2019

Set type: genes whose CRISPR knockout reduces the fitness of a cancer cell line
Resource: https://depmap.org/

Genes (367):
ABCB10 ABCC3 ACLY ACTR5 ADAT3 ADSS2 AGFG2 AIP ALDH18A1 AMBRA1 ANKRD17 APC API5 AQP10 ARHGAP11A ARHGAP11B ARID1A ARID3A ARID3B ARID4B ASF1B ASPM ATG4D ATIC ATP1B3
ATP2C1 BBS1 BCAN BIRC3 BLTP2 BPIFB3 BRD2 BRD8 BRMS1 BRPF1 BRSK2 C12orf56 C1orf74 CA5A CAB39 CAD CARM1 CASC3 CBFB CBLN1 CCNC CCND2 CD1D CD2BP2 CDK13
CDRT15P3 CENPP CEP55 CHD8 CHRND CHUK CIT CLDN6 CLK2 CMIP CNOT7 CNPY2 COX10 CPD CRAMP1 CREBBP CS CSDC2 CSDE1 CSH2 CSNK2A1 CTC1 CTDNEP1 CTDSP2 CUL7
CYB5R4 CYFIP1 DAXX DCAF6 DDX39A DHX29 DLST DNAJB6 DNM1 DOT1L DPF2 EAF1 EAPP EFR3A ELOF1 EP300 EPC1 ERP44 ESPN FAM161B FAM91A1 FBXO11 FBXW11 FGFR3 FLII
FURIN GABPB2 GDF11 GGT1 GLIS2 GOLGA6L10 GOLGA6L6 GOLGA8R GPAT2 GPI GPR179 GTF2F1 GUCA2A H1-4 H2AC14 H2AC18 H2BC15 H2BC18 H2BC3 H4C15 HDAC1 HDGFL2 HEATR3 HERC2 HES2
HEXIM1 HJV HK2 HNRNPA1L2 HNRNPD HOXC11 HSPA8 HYDIN IGF1R IGF2BP3 IKBKB IKZF3 IMPA2 ING5 INTS12 IRF2 IRF4 IRS2 ITGA7 ITGAV ITGB5 KAT14 KAT6A KAT7 KBTBD2
KCNA10 KCTD10 KDM4A KIF20A KLF7 KLHDC8A KMT2D KMT2E KMT5A KNTC1 KPNA6 KRTAP10-1 KRTAP10-8 KRTAP15-1 KRTAP4-7 LAMTOR1 LARP1 LCE1E LEMD3 LRWD1 LSM10 LTB4R2 LYZL4 MAEA MAF
MAP2K7 MAP3K12 MAPK14 MARCHF5 MBD3L2 MBNL1 MEAF6 MED16 MED23 MED24 MED25 MED31 MEF2D METTL23 MGAT1 MINDY1 MIX23 MMP19 MOK MPHOSPH6 MRPL24 MSRB1 MT2A MTA2 MTRNR2L3
MUS81 MYB MYO1A MZF1 NAGLU NCOA5 NEMF NEU2 NFATC2IP NFKB1 NFKB2 NFKBIA NFKBIB NGDN NMNAT1 NPIPA5 NR0B2 NRDC NSD1 NUDCD1 NUP58 NXT1 ODAD1 OGA OGDH
OR4C16 OR51I2 OSGIN1 OST4 PABIR1 PAICS PAQR3 PCNX3 PDCD6IP PDS5A PFAS PGM3 PHC1 PHF13 PIK3CA PIP5K1A PLCG1 PLEKHN1 POLE3 POU2AF1 PPP1R1A PPP6R3 PRDM1 PRKCE PRKD3
PRPF39 PRSS50 PTGES3 PTPRB RAB13 RAC3 RAD51B RASA2 RASD2 RBFOX3 RBM15 RBSN RBX1 RC3H1 RELB REXO2 RFFL RMND5A RNF181 ROCK1 RPL26L1 RPRD2 RPS10 RRAGA RSAD1
RUNX2 S100A2 SAP130 SCAF4 SCYL1 SELENBP1 SEMA6B SENP1 SET SETD1B SFR1 SGPP1 SHE SLAMF9 SLBP SLC16A1 SLC16A5 SLC22A17 SLC26A8 SLC2A1 SLC35G6 SMAD7 SMARCD1 SMUG1 SNAP29
SNRPB2 SREK1 STAMBP STK11 STN1 STT3A STX4 SUDS3 SUOX SUPT20H SUPT7L SYT15 SYVN1 TADA1 TADA2B TAF12 TAF1A TAF5L TAF6L TEF TGFBRAP1 TIPRL TLE3 TLX1NB TM7SF2
TMED10 TMEM240 TMEM97 TNFRSF8 TNXB TRAF2 TRIM46 TRIP12 TRMT61A TRNAU1AP TRNP1 TSC2 TSSK4 TUBA4A TYMS UBE4B UMPS USP21 VAC14 VAPA VPS16 VPS37C VPS39 VPS8 WASHC2C
WDR59 WDTC1 WHAMM YPEL1 YWHAZ ZACN ZBTB7A ZBTB7B ZFP36L2 ZMYND11 ZNF133 ZNF335 ZNF506 ZNF862 ZNFX1 ZPBP2 ZZZ3
